Organism: Xenopus tropicalis
Source: Gene Ontology annotations
Aspect: biological process
Evidence codes: IBA biological aspect of ancestor

Genes annotated directly: involved in, IBA (4):
- cdc25a (cell division cycle 25A)
- cdc25b (cell division cycle 25B)
- cdc25c (cell division cycle 25C)
- XB5832479 (provisional ortholog of cell division cycle 25C)

GO term: positive regulation of G2/M transition of mitotic cell cycle
Any signaling pathway that activates or increases the activity of a cell cycle cyclin-dependent protein kinase to modulate the switch from G2 phase to M phase of the mitotic cell cycle.
Identifier: GO:0010971
Synonyms: positive regulation of mitotic entry
Parent terms: is a regulation of G2/M transition of mitotic cell cycle; is a positive regulation of mitotic cell cycle phase transition; is a positive regulation of cell cycle G2/M phase transition
Regulates: positively regulates G2/M transition of mitotic cell cycle
